microRNA set: ADRBK1
Species: Homo sapiens
Database: miEAA, NPInter mature

microRNAs (32):
hsa-miR-506-3p, hsa-miR-181a-3p, hsa-miR-181c-3p, hsa-miR-124-3p, hsa-miR-4271, hsa-miR-181b-5p, hsa-miR-568, hsa-miR-29c-3p, hsa-miR-4269, hsa-miR-23b-3p, hsa-miR-4262, hsa-miR-181d-5p, hsa-miR-543, hsa-miR-548d-3p, hsa-miR-23c, hsa-miR-153-3p, hsa-miR-335-3p, hsa-miR-548c-3p, hsa-miR-411-3p, hsa-miR-483-3p, hsa-miR-424-3p, hsa-miR-29b-2-5p, hsa-miR-593-3p, hsa-miR-340-3p, hsa-miR-668-3p,
hsa-miR-23a-3p, hsa-miR-548x-3p, hsa-miR-34a-3p, hsa-miR-29a-3p, hsa-miR-130a-3p, hsa-miR-767-3p, hsa-miR-34b-3p
